Organism: Mus musculus
Source: miEAA, miRPathDB GO Cellular component mature

microRNAs (4):
mmu-miR-344-3p, mmu-miR-337-3p, mmu-miR-207, mmu-miR-344c-3p

microRNA set: NatA complex
